Organism: Homo sapiens
Source: DGIdb

Targets (5):
- HTT (huntingtin): DTC
- USP1 (ubiquitin specific peptidase 1): DTC
- BLM (BLM RecQ like helicase): DTC
- VDR (vitamin D receptor): DTC
- POLK (DNA polymerase kappa): DTC

Compound: ALAZANINE
